# o-Tolidine

Organism: Homo sapiens
Source: DSigDB
Evidence: PubChem bioassay activity

Targets (7):
- AHR (aryl hydrocarbon receptor): AhR Potency (uM) 3.02022 uM; AhR Potency (uM) 6.83804 uM
- ALDH1A1 (aldehyde dehydrogenase 1 family member A1): Potency 28.1838 uM
- ESR1 (estrogen receptor 1): Potency 0.0192 uM; Ratio Potency (uM) 0.0341867 uM; Potency 8.5121 uM; ER Potency (uM) 19.0563 uM
- GNAI1 (G protein subunit alpha i1)
- NFE2L2 (NFE2 like bZIP transcription factor 2): Potency 12.1972 uM
- RACGAP1 (Rac GTPase activating protein 1): IC50 12.16 uM
- RGS12 (regulator of G protein signaling 12)
